# GOBP_LINOLEIC_ACID_METABOLIC_PROCESS

Organism: Mus musculus
Source: MSigDB 2026.2.Mm, GO biological process

linoleic acid metabolic process

Members (30):
- Alox12 (arachidonate 12-lipoxygenase)
- Alox12b (arachidonate 12-lipoxygenase, 12R type)
- Alox15 (arachidonate 15-lipoxygenase)
- Alox8 (arachidonate 8-lipoxygenase)
- Aloxe3 (arachidonate lipoxygenase 3)
- Cyp2c50 (cytochrome P450, family 2, subfamily c, polypeptide 50)
- Cyp2c54 (cytochrome P450, family 2, subfamily c, polypeptide 54)
- Cyp2c55 (cytochrome P450, family 2, subfamily c, polypeptide 55)
- Cyp2j11 (cytochrome P450, family 2, subfamily j, polypeptide 11)
- Cyp2j12 (cytochrome P450, family 2, subfamily j, polypeptide 12)
- Cyp2j13 (cytochrome P450, family 2, subfamily j, polypeptide 13)
- Cyp2j5 (cytochrome P450, family 2, subfamily j, polypeptide 5)
- Cyp2j6 (cytochrome P450, family 2, subfamily j, polypeptide 6)
- Cyp2j7 (cytochrome P450, family 2, subfamily j, polypeptide 7)
- Cyp2j8 (cytochrome P450, family 2, subfamily j, polypeptide 8)
- Cyp2j9 (cytochrome P450, family 2, subfamily j, polypeptide 9)
- Cyp4a10 (cytochrome P450, family 4, subfamily a, polypeptide 10)
- Cyp4a12a (cytochrome P450, family 4, subfamily a, polypeptide 12a)
- Cyp4a12b (cytochrome P450, family 4, subfamily a, polypeptide 12B)
- Cyp4a14 (cytochrome P450, family 4, subfamily a, polypeptide 14)
- Cyp4a29 (cytochrome P450, family 4, subfamily a, polypeptide 29)
- Cyp4a30b (cytochrome P450, family 4, subfamily a, polypeptide 30b)
- Cyp4a31 (cytochrome P450, family 4, subfamily a, polypeptide 31)
- Cyp4a32 (cytochrome P450, family 4, subfamily a, polypeptide 32)
- Ephx2 (epoxide hydrolase 2, cytoplasmic)
- Gstm7 (glutathione S-transferase, mu 7)
- Gstp1 (glutathione S-transferase, pi 1)
- Gstp2 (glutathione S-transferase, pi 2)
- Gstp3 (glutathione S-transferase pi 3)
- Pnpla8 (patatin-like phospholipase domain containing 8)

Exact source: GO:0043651
